Organism: Homo sapiens
Source: TransmiR v3, literature

Activated microRNAs (6):
- hsa-mir-144: PMID 20708014
- hsa-mir-301b: A549, ChIP-seq, ChIP; PMID 30971692
- hsa-mir-32: A549, ChIP-seq, ChIP; PMID 30971692
- hsa-mir-320a: A549, ChIP-seq, ChIP; PMID 30971692
- hsa-mir-451: PMID 20708014
- hsa-mir-590: A549, ChIP-seq, ChIP; PMID 30971692

Transcription factor: GATA4 (GATA binding protein 4)
